ZNF425 (zinc finger protein 425)
Homo sapiens, ChEA3 tissue library, pancreas

Content: genes co-expressed with the factor in samples of this tissue

Co-expressed genes (300):
EXO5, CLCN3P1, RP11-244E17.1, ACRV1, CTD-2124B8.2, FAM86HP, SUPV3L1, ZWILCH, ECD, TAF7L, CHRFAM7A, SUV39H2, NF1P7, PAXIP1, FBP2, RP11-894J14.5, CAVIN4, YTHDF2, RHOQP1, STOX1, CENPV, CTD-2568A17.1, SLC47A1, SEPTIN14P19, POLR3A,
HDAC2, RP11-29H23.5, RBBP4, RPL23AP64, CEP164P1, CTF1, COX4I1P2, MSH2, CORT, SLCO6A1, RPSAP5, SEPHS1, SCB-64M4.1, TGM4, STMN1, KIF18A, CHRAC1, RPL36P2, EZH2, TMEM69, NUDT13, HSPA8P15, ZNF584, UBE2G1, MTFR2,
POC1B-GALNT4, RBP3, DUS4L, TBP, KCNN1, TRA2B, RAD54L, AP000619.5, ZNF215, ELAVL1, PRMT1, ZNF473, ZNF887P, HSPD1, MYL12BP1, GTPBP4, APOC4, BRCA1, NODAL, FEN1, WDR76, TUBA5P, CTD-3236F5.1, SKA1, TMEM270,
CKAP2, ULBP3, CHD1L, GGH, AGGF1P8, ALKBH4, RP11-643G16.4, BRD8, GEN1, POLR3F, TSSK6, DCD, GJC1, PSPH, AC011290.5, PTCD3, SERPINB11, PPIAL4E, ANP32A, CKAP2L, STAMBPL1, CDCA7, AMMECR1, EEF1A1P2, RYK,
DLGAP1, HOXB13, RTP1, CES5AP1, DHX57, ACOT9, CAB39P1, AUNIP, CENPU, GOLGA8IP, FAM86FP, FAM180B, ANKRD61, AP000304.12, NUCLEOLINP1, BUB3, C1orf105, ACTR5, DNAJC9, MASTL, SLC16A1, GOLGA6B, MTND5P35, RAET1K, RP11-561O4.1,
PARP2, ACTG1P17, CTNNAL1, LL0XNC01-240C2.1, RP11-447H19.1, RP11-162A12.3, UHRF1, RAD21L1, CHEK2, KPNA2, HDAC3, MTND5P30, RFC2, RP11-745A24.1, RP11-407P15.1, CDC25C, NDC80, DNAJB1P1, WI2-89927D4.1, C11orf91, RP3-415N12.1, PPIHP1, TTPA, SAE1, LRRC40,
TAFA3, TIMM8AP1, FBXO5, SLC35B4, DPY19L2P3, AC243756.1, SEPTIN14P4, CFAP57, HACD1, SUMO1P4, ANO4, PARD6G, TAF2, SYCP2L, ATP8A2P3, CCT4, OR13I1P, RP11-637O19.3, RP11-480I12.9, RP11-111F5.6, PMS2P4, RP11-64K12.1, NSDHL, CES5A, CHEK1,
MARK2P4, FRG1FP, ORC1, RPL23AP12, SMS, TRIM59, USP14, RPL21P3, RPS3AP33, PMS1, SSR4P1, PCDH11X, RP11-365O16.1, CNEP1R1, FAM151B, C1orf146, ZNF286A, IFIT6P, ANAPC7, LRRC37A9P, CENPN, RP11-345P4.6, RPSAP12, ANP32BP2, TYMS,
RFWD3, CXADRP3, ABCC6P1, CCNE1, KARS1, RP11-29H23.6, SLC35G1, MC2R, HSPA8, RPS15AP5, GNPDA1, SLC6A13, RP11-72B4.2, RP11-504G3.4, RP11-606M12.1, CTD-2522E6.4, HARS1, CIP2A, TMEM89, CEP19, SLC25A15, CTD-2666L21.2, ERCC3, CABYR, HMGB1P14,
PIGB, XBP1P1, RPSAP18, RP11-390P2.2, RP11-209M4.1, ZNF530, RP11-331H13.1, YARS2, RP5-1155K23.4, NDE1P2, RBMX, HSF2BP, DLGAP5, RP11-21I4.2, LA16C-306E5.1, GRK7, RP11-1134I14.2, TRMT5, PARPBP, GAPDHP45, RP11-426K3.1, RSPRY1, AC009091.1, RP11-123C21.1, OR4C50P,
PANK1, TMEM210, RP1-228P16.7, C8orf44-SGK3, ZW10, SLC25A6P2, HNRNPA1P44, FLJ42102, KRT8P30, ZBED4, RAD51, GABRR1, OR5BS1, TOP3BP1, ACOT7, RP11-222O23.1, RP5-930J4.5, YBX1P7, RP11-29O13.1, SLC9B1P3, CTF2P, NIFKP1, XXBAC-BPG34I8.3, RP11-885B4.2, BCL2L12,
MTBP, RP11-119H12.3, MCM10, BOLA3P4, AADACL3, RP11-1006G14.5, ACAD8, AC068287.1, TMPOP1, MRM2, BNIP3P40, RIOK2, RP11-467I20.5, PRIM2, E2F3, TESMIN, DBIL5P2, RP13-539F13.2, IGHVII-74-1, GINS1, NFRKB, NMD3P2, MC5R, CCDC150, OGFOD1
